Set: microfibril
Species: Homo sapiens
Database: Harmonizome dataset COMPARTMENTS Curated Protein Localization Evidence Scores
Description: Extracellular matrix components occurring independently or along with elastin. Thought to have force-bearing functions in tendon. In addition to fibrillins, microfibrils may contain other associated proteins. (Gene Ontology, GO_0001527)
Set type: cellular component
Association: protein-cellular component associations by integrating evidence from manual literature curation
Measurement: association by literature curation

Genes (9):
- FBN1 (fibrillin 1)
- ADAMTS10 (ADAM metallopeptidase with thrombospondin type 1 motif 10)
- ADAMTSL5 (ADAMTS like 5)
- MFAP4 (microfibril associated protein 4)
- MFAP1 (microfibril associated protein 1)
- FBN2 (fibrillin 2)
- THSD4 (thrombospondin type 1 domain containing 4)
- MFAP5 (microfibril associated protein 5)
- MFAP2 (microfibril associated protein 2)
